# CXCL1

Organism: Homo sapiens
Source: Harmonizome dataset Guide to Pharmacology Protein Ligands of Receptors
Set type: ligand (protein)
Association: receptor-ligand (protein) associations by expert curation
Measurement: association by literature curation

chemokine (C-X-C motif) ligand 1 (melanoma growth stimulating activity, alpha). This antimicrobial gene encodes a member of the CXC subfamily of chemokines. The encoded protein is a secreted growth factor that signals through the G-protein coupled receptor, CXC receptor 2. This protein plays a role in inflammation and as a chemoattractant for neutrophils. Aberrant expression of this protein is associated with the growth and progression of certain tumors. A naturally occurring processed form of this protein has increased chemotactic activity. Alternate splicing results in coding and non-coding variants of this gene. A pseudogene of this gene is found on chromosome 4. [provided by RefSeq, Sep 2014] (NCBI Entrez Gene Database, 2919)

Genes (2):
- CXCR1 (C-X-C motif chemokine receptor 1)
- CXCR2 (C-X-C motif chemokine receptor 2)

Link: http://www.guidetopharmacology.org/GRAC/LigandDisplayForward?ligandId=2919
